gja9
Homo sapiens, Harmonizome dataset GeneRIF Biological Term Annotations

gap junction protein, alpha 9, 59kDa. Connexins, such as GJA9, are involved in the formation of gap junctions, intercellular conduits that directly connect the cytoplasms of contacting cells. Each gap junction channel is formed by docking of 2 hemichannels, each of which contains 6 connexin subunits (Sohl et al., 2003 [PubMed 12881038]).[supplied by OMIM, Mar 2008] (NCBI Entrez Gene Database, 81025)

Set type: biological term
Association: gene-biological term associations from literature-supported statements describing functions of genes
Measurement: association by literature curation

Genes (2):
GJC1 GJD2
